Set: compound eye development (GO:0048749)
Species: Drosophila melanogaster
Database: FlyEnrichr library GO Biological Process 2018
Set type: genes annotated to a Gene Ontology biological process

Genes (140):
a, Abl, alphaSnap, Amun, aop, AP-1-2beta, AP-1gamma, AP-1mu, AP-1sigma, ara, Arf1, Arf4, ArfGAP3, arm, Arpc1, arr, Asap, ast, ato, Atx2, aux, Awh, bchs, bi, Bro,
capt, Chc, Chi, cindr, CkIIalpha, CSN8, Cul3, dally, danr, Delta, dlp, Doa, Dronc, E(spl)m3-HLH, E(spl)m7-HLH, E(spl)m8-HLH, E(spl)mbeta-HLH, E(spl)mgamma-HLH, Efa6, eff, Egfr, Egm, ena, ex, ey,
eya, eyg, fng, fra, frc, fred, futsch, fz, fzr, gl, Gp150, hbs, hh, Hipk, holn1, hop, Hrb87F, Hrb98DE, Hs3st-B, hth, ihog, jumu, kay, kibra, kirre,
klar, kto, lin-52, Mad, mirr, N, Nckx30C, Nepl15, NetA, NetB, neur, Nf-YB, nmo, Ns2, p120ctn, PDZ-GEF, peb, pelo, Pka-C1, pn, puc, put, Rab6, RacGAP84C, RASSF8,
Rho1, rn, rst, ru, sax, sca, SCAR, Scm, scrib, sd, Ser, shg, shn, siz, skd, Skp2, so, Spf45, Src42A, Srrm1, ssh, Stat92E, sty, Su(var)2-10, Tak1,
Ten-m, tio, tkv, toe, Trim9, unk, upd1, Vav, vg, Vha100-1, Vps28, wg, wls, X11L, zen
